Organism: Mus musculus
Source: Mouse Genome Informatics, Mammalian Phenotype annotations of single-gene genotypes

Genes whose perturbation gives this phenotype (10):
- Syisl (Synpo2 intron sense-overlapping lncRNA): Syisl<em1Bzuo>/Syisl<em1Bzuo> PMID:30279181
- Kmt2a (lysine (K)-specific methyltransferase 2A): Kmt2a<tm1Sjk>/Kmt2a<tm1Sjk> PMID:23934123
- Mymk (myomaker, myoblast fusion factor): Mymk<tm1e(KOMP)Wtsi>/Mymk<tm1e(KOMP)Wtsi> PMID:23868259
- Dll1 (delta like canonical Notch ligand 1): Dll1<tm1Gos>/Dll1<tm2Gos> PMID:17194759
- Myog (myogenin): Myog<tm1Whk>/Myog<tm1Whk> PMID:7532173
- Mapk14 (mitogen-activated protein kinase 14): Mapk14<tm1.1Lex>/Mapk14<tm1.1Lex> PMID:17304211
- Prmt7 (protein arginine N-methyltransferase 7): Prmt7<tm1.2Rchd>/Prmt7<tm1.2Rchd> PMID:26854227
- Dusp1 (dual specificity phosphatase 1): Dusp1<tm1Brv>/Dusp1<tm1Brv> PMID:20371627
- Tmem182 (transmembrane protein 182): Tmem182<em1Cya>/Tmem182<em1Cya> PMID:34427057
- Sox15 (SRY (sex determining region Y)-box 15): Sox15<tm1Imad>/Sox15<tm1Imad> PMID:15367664

Phenotype: abnormal myoblast differentiation
anomaly in the process in which a relatively unspecialized cell acquires specialized features of a myoblast, a mononucleate cell type that, by fusion with other myoblasts, gives rise to the myotubes that eventually develop into striated muscle fibers
Identifier: MP:0011808
Synonyms: abnormal myoblast cell differentiation
Parent terms: is a abnormal myogenesis; is a abnormal cell differentiation
